Gene list: lig4
Organism: Homo sapiens
Source: Harmonizome dataset GeneRIF Biological Term Annotations
Set type: biological term
Association: gene-biological term associations from literature-supported statements describing functions of genes
Measurement: association by literature curation
ligase IV, DNA, ATP-dependent. The protein encoded by this gene is a DNA ligase that joins single-strand breaks in a double-stranded polydeoxynucleotide in an ATP-dependent reaction. This protein is essential for V(D)J recombination and DNA double-strand break (DSB) repair through nonhomologous end joining (NHEJ). This protein forms a complex with the X-ray repair cross complementing protein 4 (XRCC4), and further interacts with the DNA-dependent protein kinase (DNA-PK). Both XRCC4 and DNA-PK are known to be required for NHEJ. The crystal structure of the complex formed by this protein and XRCC4 has been resolved. Defects in this gene are the cause of LIG4 syndrome. Alternatively spliced transcript variants encoding the same protein have been observed. [provided by RefSeq, Jul 2008] (NCBI Entrez Gene Database, 3981)

Genes (10):
BTBD2 XRCC5 RAG1 XRCC4 HMGA2 RTEL1 LIG4 PARP1 XRCC6 RAD52
